GO term: regulation of cell wall organization or biogenesis
Species: Arabidopsis thaliana
Database: Gene Ontology annotations
Description: Any process that modulates the frequency, rate or extent of cell wall organization or biogenesis.
Identifier: GO:1903338
Synonyms: regulation of cell wall organisation or biogenesis; regulation of cell wall organization or biogenesis at cellular level; regulation of cellular cell wall organisation or biogenesis; regulation of cellular cell wall organization or biogenesis
Parent terms: is a regulation of cellular process
Regulates: regulates cell wall organization or biogenesis
Child terms with annotated genes: regulation of plant-type cell wall organization or biogenesis (5); negative regulation of cell wall organization or biogenesis (4); positive regulation of cell wall organization or biogenesis (10); regulation of secondary cell wall biogenesis (39)
Aspect: biological process
Evidence codes: IEA electronic annotation; IMP mutant phenotype

Genes annotated directly (2):
- KINESIN-13A (P-loop containing nucleoside triphosphate hydrolases superfamily protein): involved in, IMP PMID:25232944; IEA
- AT3G16060 (ATP binding microtubule motor family protein): involved in, IMP PMID:25232944; IEA

Further genes annotated to more specific terms (44):
DL1, MYB42, MYB69, TED7, AT1G79620, EXO70A1, KNAT7, OFP4, NAC007, NAC076, ROL5, NAC073, MYB20, ANAC026, AtMYB103, MYB46, NAC075, NAC099, ZFP2, XIP1, MYB85, MYB54, NAC101, MYB83, AT1G66810,
MYB43, VND1, BPC2, MYB52, NAC105, IQD14, BPC1, TED6, MYB63, TIP1, NAC010, MYC4, IQD13, FRB1, CRY1, FLA11, FLA12, MYB58, MYC2
